Pathway: Ephrin A reverse signaling
Species: Mus musculus
Database: NCI-Nature Pathway Interaction Database, Enrichment Map gene sets
Note: members projected from human orthologs

Genes (3):
- Efna5 (ephrin A5)
- Epha5 (Eph receptor A5)
- Fyn (Fyn proto-oncogene, Src family tyrosine kinase)
